Organism: Homo sapiens
Source: Enrichr
Each entry lists genes associated with a disease.

PANX2, SMARCB1, MLC1, PLXNB2, ALG12, HIRA, SHANK3 (Chromosome 22 ring)
DLG1, PAK2, XXYLT1, BDH1, ATP13A3, FBXO45 (Chromosome 3q29 microduplication syndrome)
PCLO, SRC, PTER, ELN, INS, IGF1R (Chromosome 7 trisomy 7q)
GALT, LFNG, MESP2, SCD, PTER, HP, DLL3, CPM (Chromosome 9 tetrasomy 9p)
RXRA, MAG, PTER, BAD, IGFBP3, PTCH1 (Chromosome 9 trisomy 9q)
DLX5, CUX1, MYOC, HBP1, TAC1, CKAP4 (Cleft palate cardiac defect ectrodactyly)
MARCO, TG, KRT14, SPRY4, SPRY2, IRF6, GRHL3, EPHA3 (Cleft palate lateral synechia syndrome)
NPS, NMS, MAL, RIOX2, DMD, ITCH, KY, INHA (Coccygodynia)
HAL, SEC23A, CCS, CRTAP, P4HB, SEC24D (Cole Carpenter syndrome)
COL2A1, IL4, IL4R, SLC11A1, TNF, FGF2 (Collagenopathy type 2 alpha 1)
ACTB, C5, ACTG1, CHAT, FRY (Coloboma cleft lip/palate and mental retardation syndrome)
FES, RIMS1, RPE, DHX38, TIMP3, BEST1 (Coloboma of macula)
BCR, MARCO, CD4, BAD, CD68 (Colonic malakoplakia)
C5, C6, C7, C9, CD59, C2, C3 (Complement component 8 deficiency type 1)
C5, C6, C7, C8A, C8B, C3 (Complement component 8 deficiency type 2)
DAO, CAST, POLE, MPL, AGA (Congenital dislocation of the patella)
SCN9A, SCN11A, SCN10A, NAV1, NRTN, GFRA2, SLC18A3 (Congenital insensitivity to pain with hyperhidrosis)
SOX2, FOXE3, NDP, NF1, PAX6, OTX2 (Congenital primary aphakia)
MALL, CRP, MGAM, MGA, SLC5A1 (Congenital sucrase-isomaltase deficiency)
TGFB1, WNT3A, LRP6, COL10A1, LRP5, SOST, WNT1, GPI (Craniodiaphyseal dysplasia)
EDA, POLE, CAD, EFNB1, OPHN1, PJA1 (Craniofrontonasal dysplasia)
MMP13, ENPP1, ANKH, FGF23, PHEX (Craniometaphyseal dysplasia autosomal dominant)
BCL6, FGFR1, TWIST1, MSX2, BCOR, FGFR3, FGFR2 (Craniostenosis cataract)
MARCO, TG, KIT, IGFBP3, HLA-A (Cretinism athyreotic)
MALL, COIL, SERPINE1, TTPA, CIC, KY, C2, C3 (Cryofibrinogenemia)
FLCN, POLE, MAL, PTEN, TSC2, AIDA, TSC1, MTOR (Cystic hamartoma of lung and kidney)
CHRND, CHRNA1, DOK7, CHRNG, SYNE1, RAPSN, MUSK, CNTN1 (Cystic hygroma lethal cleft palate)
NMS, TTPA, TNF, CD68, ICAM1 (Cystic medial necrosis of aorta)
STAR, PYCR1, ALDH18A1, FBN1, ATP6V0A2 (De Barsy syndrome)
TIMM8A, GJB2, BTK, SLC26A4, POU3F4 (Deafness X-linked DFN)
GJB2, WFS1, MYO6, COL4A5, COL4A6, POU4F3, COCH (Deafness autosomal dominant nonsyndromic sensorineural 22)
PJVK, GJB3, DIAPH3, GJB2, EYA4, OTOF, POU4F3 (Deafness autosomal dominant nonsyndromic sensorineural 23)
POLE, RPE, PEX6, PEX1, ERG, PEX14 (Deafness enamel hypoplasia nail defects)
SMARCB1, ATP6V0C, PDPK1, CLPP, TBC1D24, PDK1, SLC26A4, ATP6V1B2 (Deafness onychodystrophy osteodystrophy and mental retardation syndrome)
GJB2, FMR1, SMPX, GJB6, GATA3, POU4F1, POU3F4 (Deafness progressive with stapes fixation)
STS, NELL1, BMP2, BAD, ZMPSTE24, VEGFA, RUNX2 (Delayed membranous cranial ossification)
IBSP, MEPE, DMP1, SPP1, DSPP (Dentinogenesis imperfecta Shields type 3)
FES, GAN, KRT14, GNAS, KRT24, NOTO (Dermatopathia pigmentosa reticularis)
CAST, CANT1, XYLT1, HP, BGN, FMOD, CHST3, DCN (Desbuquois syndrome)
ALDH5A1, CNKSR2, LGI1, SRPX2, KSR2, ATP1A3, FOXP2, L1CAM (Developmental dysphasia familial)

Collection: Rare Diseases AutoRIF Gene Lists
